BL2053 (ESR1)
Homo sapiens, Harmonizome dataset NURSA Protein Complexes

Set type: protein complex
Association: protein-protein complex associations by identification of protein in complex recovered using IP-MS
Measurement: protein complex by immuno-precipitation followed by mass spectrometry

Genes (38):
- ACTG1 (actin gamma 1)
- ACTG2 (actin gamma 2, smooth muscle)
- ANXA2 (annexin A2)
- ARG1 (arginase 1)
- CCAR2 (cell cycle and apoptosis regulator 2)
- CDC42BPG (CDC42 binding protein kinase gamma)
- CLTC (clathrin heavy chain)
- CSTA (cystatin A)
- DDB1 (damage specific DNA binding protein 1)
- DDX17 (DEAD-box helicase 17)
- EEF1A1 (eukaryotic translation elongation factor 1 alpha 1)
- EIF4A2 (eukaryotic translation initiation factor 4A2)
- FASN (fatty acid synthase)
- FLNA (filamin A)
- FLNB (filamin B)
- GAPDH (glyceraldehyde-3-phosphate dehydrogenase)
- GCN1 (GCN1 activator of EIF2AK4)
- GTF3C5 (general transcription factor IIIC subunit 5)
- HNRNPU (heterogeneous nuclear ribonucleoprotein U)
- HRNR (hornerin)
- HSPA1B (heat shock protein family A (Hsp70) member 1B)
- HSPA2 (heat shock protein family A (Hsp70) member 2)
- HSPA6 (heat shock protein family A (Hsp70) member 6)
- HSPA8 (heat shock protein family A (Hsp70) member 8)
- HSPB1 (heat shock protein family B (small) member 1)
- LMNA (lamin A/C)
- LYZ (lysozyme)
- PAPOLA (poly(A) polymerase alpha)
- PCBP1 (poly(rC) binding protein 1)
- PPL (periplakin)
- PRDX1 (peroxiredoxin 1)
- RPLP0 (ribosomal protein lateral stalk subunit P0)
- TGM3 (transglutaminase 3)
- TUBA3E (tubulin alpha 3e)
- TUBB (tubulin beta class I)
- TUBB2A (tubulin beta 2A class IIa)
- TUBB4B (tubulin beta 4B class IVb)
- TUBB7P (tubulin beta 7 pseudogene)
